# ZNF607 (zinc finger protein 607)

Organism: Homo sapiens
Source: ChEA3 tissue library, ovary
Content: genes co-expressed with the factor in samples of this tissue

Co-expressed genes (300):
RWDD4P2, NUP160, ZNF260, ZNF570, TOPORS, SMARCA5, ZNF829, RP11-409C19.2, ZNF420, NCOA2, AC010240.2, TAF2, ZNF569, AC006116.27, INTS6P1, CTRC, RP3-375P9.2, TRAM1, RP11-10L12.2, ZNF135, KCNJ14, MPP7, ZNF418, SUMO1P3, RP11-631M6.2,
EIF4HP1, RP11-267M23.6, CARD8, ENPP7P12, SPIN2A, MAML3, MYL3, RP11-831F12.3, KRAS, GLULP4, RP11-241J12.3, CTB-162E12.1, RP11-54I5.1, RP11-369G6.2, CAV3, YBX1P10, MTND1P8, CTD-2102P23.1, C20orf96, BNIP3P27, GPR101, C1DP4, RP11-490H24.5, IGLL3P, RP3-467N11.2,
AL772307.1, RP11-561N12.8, AL356585.1, AL356585.2, RP11-123J14.4, KCTD9P2, RP11-486O13.3, RP11-452D2.1, AC018804.6, ZNF571, TRAF6P1, IGLV3-32, RPL12P30, AC000374.1, PRELID1P2, AL365273.1, RP11-46B11.2, CFAP144P2, TRIM63, KIF24, AZU1P1, MTND5P27, RP11-468E2.6, MTND6P18, ACTG1P12,
IGHV3-25, EEF1GP6, PRDX2P2, PGAM1P12, RPL7AP73, OR4A45P, AF196972.4, EMX2, RP11-537I16.2, RPS10P20, RP11-386M24.4, RP11-485M7.1, CELP, GAPDHP55, RP1-241P17.4, PTPN2P1, OR4A48P, SPPL2A, JKAMPP1, PGAM1P9, RP11-312J18.5, RP11-686D22.7, RP11-486G15.1, PGAM1P10, PNKDP1,
RP11-420J11.1, NSMCE2, RP3-323K23.3, KCNA1, CTD-2528L19.3, NDUFAF4P1, TTF1, HNRNPA1P53, RP11-667K14.8, USP38, ATL3, TRAPPC6B, RP11-341G5.2, SFTPA2, ZFP91-CNTF, OR7E111P, ZNF227, AC006042.8, RP11-325E14.5, YBX2P1, MEIG1, KCTD9P5, TPM4, DDX11L9, NPM1P38,
RP11-456J20.1, GEMIN8P4, RP11-1G11.2, AC002543.2, ASMT, RP11-464D20.2, ASS1P2, AC090453.1, ALDH5A1, RP5-875O13.7, RPAP1, PTTG2, CFAP73, RP11-455G16.1, OR10V3P, GCNT1P1, CLEC4D, MAP1LC3BP1, CBX1P2, RPS10P16, BNIP3P37, PPIAP7, AC109829.2, TBL1Y, POM121L10P,
PHB1P5, PEX2, CARM1LP, RP11-77K12.7, RP11-347C18.4, RP11-204C16.4, RP11-757G14.3, FAM9A, KRT18P29, FER, IGKV1D-22, GNPDA2, BTBD3, ATP5PDP2, RP11-113A11.1, RP11-480I12.9, CTC-471F3.5, RP11-145E5.5, TCP10L2, TEX9, EIF4BP9, LIPF, ADAT1, RP11-713C19.2, RP11-229P13.27,
SIRPD, LRRC43, ACSM6, ATAT1, SUDS3, AC092798.2, RP11-52B19.10, SERBP1P1, CTB-75G16.1, RP11-474D14.2, ZNF613, RP11-134E15.1, KBTBD12, RP11-97C18.1, AC074019.2, RP13-75G22.1, BPIFB4, SPINT2, C9orf78, MPIG6B, SAMD15, OTOR, RP11-1415C14.4, GAPDHP47, ZNF304,
PLA2G2C, AHCYP7, ZNF875, RP3-347M6.2, LL0XNC01-116E7.5, RP4-591B8.2, TBC1D3, AL135791.1, TLE1, KCNJ15, BEND4, ZNF738, SUCLG2P4, GAPDHP70, C2orf15, ZNF671, PARP6, ZNF705D, ZDHHC8BP, RP11-248J23.7, BFAR, RPL23AP67, DNAJC28, RP11-446E24.4, DPY19L1P2,
ZNF790, RP1-95L4.2, USP28, TCF24, GS1-164F24.1, RP11-124D2.7, PTMAP4, RP1L1, TREH, MACIR, RP11-163O19.8, ZNF610, POLR3GP1, NUDT7, ZNF823, AC067945.3, RP13-582O9.6, LL0XNC01-16G2.1, SSX1, AC092835.2, DSCC1, RHEBP2, DCAF1, EPSTI1, ZNF141,
HDHD2, ABRA, HPRT1P2, OR10J6P, GJA9, ATF4P3, RTP4, RPL15P3, SLC44A2, RP11-478C6.5, AGGF1P10, RABGAP1, RP11-745H7.1, YPEL5P2, GRAMD4P1, RP11-570L14.1, ZNF660, RP11-296O14.2, RBM28, NUTF2P7, MAGEA8, RP11-678L1.1, ELMOD2, TAS2R64P, MRPL50P2,
AC092610.12, RP11-1094M14.7, USB1, RP11-126O22.9, TAL1, WDR82, RP11-655B23.1, RP11-766F14.2, EPHA7, AFG1L, PGAM1P6, POGK, IFT70B, UEVLD, RP11-857B24.3, RBPJL, MTCO1P18, RP11-296E7.1, CTC-287O8.1, RP11-797H7.1, MTCO1P43, STAU2, TPM3P6, CTD-2248H3.1, ANKRD26P4
